# ZNF717 (zinc finger protein 717)

Organism: Homo sapiens
Source: ChEA3 tissue library, retina
Content: genes co-expressed with the factor in samples of this tissue

Co-expressed genes (300):
LRIG2 ZNF736 SHPRH AGO3 RP11-124L9.2 GUSBP1 CSMD3 GON4L PTPN20 RANBP17 KANSL1L TBC1D31 ZNF268 FER REV3L THADA RP11-453N18.1 YAF2 CCDC171 TIGD1 AC000367.1 USP37 ZNF595 FNTA HYCC2
TET2 MDM4 CEP162 C2CD3 ATM VPS54 ZNF780A ANGEL2 MBD5 WDR41 CATSPERE RP11-308D16.2 UBE3D ZNF124 N4BP2L2 ZNF250 AKAP19 CCDC66 SNX13 TRMT10B ZNF891 CEP43 GOLGA2P5 DCHS2 TBC1D8
AFG2A VPS13B ZNF37BP CYSLTR2 RP11-1023L17.1 SOD2 HMBOX1 INO80D CFL1P1 POFUT3 ZBTB37 LRRTM4 CPLANE1 ATAD2B ZMYM6 HIBCH METTL6 POU5F2 ZNF623 LYRM7 RP11-484L7.2 RC3H1 RP11-176H8.1 UNC80 ZNF37A
GPR137C TUT4 ZNF620 CCDC180 PUS7L ZNF788P ALG10B ZNF660 POLR1HASP HACE1 LRCH3 AK9 RP11-111M22.2 GPALPP1 S100PBP GMEB1 TMEM161B MPHOSPH9 RAD54L2 ZNF445 POU2F1 SLC22A25 TBCK YIPF4 ANKRD36B
NOPCHAP1 NBPF1 DDHD1 AFG1L NUBPL TSEN2 GUSBP2 NRDE2 ADGB FAM151B ALG9 RNF115 ZNF713 ZDHHC21 ACP7 CDKL3 ANKS1B AC002429.5 SDCCAG8 ZPBP2 RP11-203I2.2 C4orf17 UQCRHL HINFP LINS1
RP11-1264N5.1 CSPP1 HSPBAP1 CDC14A THAP6 ZNF451 ZNF429 DRC8 INTU ZNF471 DNAH14 STK31 ODF2L METTL15 TMEM67 PAPOLG USP34 RP11-484L7.1 PLG ASH1L NME9 RPAP2 SPEF2 GABPB2 ZNF264
BDP1 SUPT3H RP11-497H16.7 SZT2 ACSM6 MTHFD2L ZFP14 PRDM5 ZNF26 ZBTB11 PCF11 KIF27 ERCC6L2 SEC22A EFCAB6 AL136097.1 AC063976.7 RP11-646I6.3 NSUN4 CROCCP3 ZNF568 RP11-226E21.4 TAF8 QSER1 CRLF3
KIAA0586 RP11-313J2.1 MTPAP TEX35 RP11-274B21.1 ZBTB43 DMAC2L RP11-680E19.1 ESR2 CAPS2 AVL9 CCDC91 RP11-568K15.1 QTMAN MMS22L RP11-157K17.5 SNIP1 CC2D2B RP11-10O17.1 GTF2IP20 PCDHB11 B4GALNT2 NAIP KHDC1 MRPS5
TAS2R4 FAM231D GCSAML LIN28A MAGI2 ADAM32 TPCN2 IRAK3 CCDC83 ZNF292 GPR83 MTERF1 ZNF487 DBT STRBP AL365202.1 HCAR1 AC010980.2 RSU1P2 KLHL32 DZIP3 ASPA CCDC90B RPP14 ZBTB16
NDUFAF6 KCNC4 ZDHHC15 ZBTB35 ZNF462 PREX2 PCBD2 ESYT3 DENND4C USP15 USP6NL USP33 KPNA5 ZNF280D SCAF11 HLA-DOA GGNBP1 ZNF7 HLA-DQA1 RPS6KA5 PPHLN1 SLC22A20P ZNF557 ACSBG1 ZNF674
RP11-124L9.1 ZNF562 ANKRD26 AMN1 ZNF678 ZBP1 CFLAR ASB3 ADGRD1 ATXN7 CFAP70 CEP97 MTO1 AP4S1 ZNF273 FBXL4 RIC3 ZGRF1 KIAA1328 WDR89 RP11-597D13.7 RP1-319M7.2 ZNF619 CYP3A5 TYW5
C3orf49 CENPC PPIP5K2 SMIM8 RGPD6 PCDHGA8 RP11-169L17.3 MGA AC024560.3 DELEC1 PAXIP1 TLL2 ZNF573 SFXN2 ANKRD36C NEU3 MPV17L XRN1 ZNF141 MTCYBP14 FCRL1 CARF TRMT9B BMS1P2 NR6A1
